# polygenic inheritance

Organism: Homo sapiens
Source: Harmonizome dataset HPO Gene-Disease Associations
Set type: phenotype
Association: gene-phenotype associations by mapping disease genes to disease phenotypes
Measurement: association by data aggregation

A type of multifactorial inheritance governed by the simultaneous action of many (more than three) gene loci. (Human Phenotype Ontology, HP_0010982)

Genes (15):
ABCG8, APOL1, BAX, BCR, CST3, FLT3, IRF6, ITGAM, NBN, NLRP1, PPARG, SERPINH1, SHANK3, STOX1, TP53

Link: http://compbio.charite.de/hpoweb/showterm?id=HP:0010982
